Organism: Homo sapiens
Source: DisGeNET, all sources (part 2 of 2)
Class: Neoplastic Process

Score below 0.1, mostly text-mined, continued:
HAX1, MERTK, FST, CAP1, STK25, CARM1, CIB2, LAMTOR5, SIVA1, ST6GALNAC2, TRIM3, HEXIM1, CAMKK2, CTCF, STAG2, NCKAP1, MTHFD2, NEU3, ADAM28, TSPAN9, NMU, FGL2, PROKR1, JTB, TOMM34,
ERP29, COPS6, IMMT, GLIPR1, KLK11, PIM2, NUDT21, ADAM29, WDR5, ADAMTS8, RPP14, DMC1, MAP4K1, AKAP10, DDX20, PRAF2, ZHX1, TP53TG1, PHB2, PDAP1, CBX3, NID2, ITGA11, CLCA4, CRIPTOP6,
ANKRD6, ZHX2, KLRK1, RAB3GAP1, KIN, TRIM32, FAIM2, KDM4B, SETD1B, SWAP70, ARHGAP26, KIF1B, SEPTIN6, KANK1, CYFIP1, ATG4B, GSE1, MLC1, RHOBTB2, PHLPP1, ARHGEF12, LARP1, PPP1R13B, UFL1, NCSTN,
SIRT5, ZFPM2, TMED3, CBX5, SEC11A, POFUT1, PRAME, TSPAN12, WBP2, CLEC5A, ZMYND8, SH3BP1, TMEFF2, PRKD3, BAMBI, PRDX5, MXRA5, TMEM158, SIN3A, NECTIN3, KANK2, SH2B1, ARHGEF26, KLK13, SERBP1,
RGS22, PTTG3P, FGF21, EHF, PLEK2, DNAJC2, BBC3, INVS, INTU, GLS2, BMP10, STK39, MAT2B, POLM, DLL1, LAMTOR2, PHPT1, DROSHA, FHOD1, TBK1, USP25, TMOD3, GRHL1, A1CF, UBQLN1,
SH3KBP1, SPANXA1, G0S2, CHST11, TRAT1, STMN3, TMX2, ABHD5, SLC45A2, HSPA14, PLCE1, ABI3, CRIM1, CLEC1B, KLF3, TLR7, BPIFA1, KCNK9, DACT1, FZR1, TAOK3, CHST15, COMMD10, SCARA3, EVL,
DCDC2, ETV7, CXXC5, CYRIB, SF3B6, RASD1, GINS2, TPPP3, MSRB1, CDK12, STK26, RSF1, BCL11A, CPSF2, TREM2, PLEKHA5, DGCR8, ING3, MXRA8, MARCHF5, SLC35F2, MPHOSPH8, XAF1, PPP1R12C, AHI1,
ANKRD49, FNBP1L, NCAPG2, MARCHF1, ATG16L1, TMEM45A, RPRD1A, PLEKHG6, TMEM40, DRAM1, BATF3, IL17RB, ZNF692, BTBD7, DCAF6, WWC3, LMO3, KLHL7, BARX1, PDGFC, SUSD2, LTB4R2, DNAJC12, RAD18, KCMF1,
TM9SF3, BDH2, PAK6, PMEPA1, RGMA, CEACAM19, ADAMTS9, TWSG1, PCNP, PDSS2, CD177, PBXIP1, CBX8, NDRG3, BIRC6, SLC12A5, MAVS, RPTOR, KLHL1, EPB41L5, METTL14, NCOA5, CCAR2, HAMP, RAP2C,
TP53INP2, PRUNE1, KMT2C, NTN4, TRPV4, AFAP1, SLC25A19, ZNF667, PBLD, SMOC2, MOAP1, CARD9, POPDC3, ARHGEF28, FBRS, SOX17, ARHGAP9, INF2, TMPRSS3, ILRUN, MICAL1, RTN4R, GATM, UBE2Z, WNK2,
MAPKAP1, IRX3, IRX1, ADIPOR2, ARHGAP10, E2F8, ZNF750, FBXO31, SHCBP1, KDM8, ZNF671, ADM2, DOCK5, WWC2, CEBPA-DT, SPSB1, MUS81, FBXO11, ALPK1, WDR26, PREX2, CDK5RAP3, ZKSCAN3, TNKS2, WNT5B,
MOB2, ITFG1, MAGED4B, ACTL8, NETO2, TRIM56, SH3BGRL3, JAM3, CRISPLD2, YPEL3, ATG10, RASSF4, MAGT1, ZNRF3, NLRC5, RHBDD1, MRI1, TCHP, RPAIN, ZBED3, CARD11, RAB11FIP4, DOT1L, PLPP5, ACRBP,
HOPX, AFAP1L2, DPY30, KDM2B, HINT2, BEX2, CBX2, PHF5A, TRIM52, ZNF503, RITA1, NUDCD1, UBASH3B, SACK1A, SHANK3, NKD2, STON2, SELENOI, SCIN, NAV2, PHLDB2, IFT20, AOC4P, JPT2, FMNL3,
CHRDL1, MTG1, SCGB3A1, CRB3, DMKN, IGSF8, MYOCD, EPSTI1, LARP4, SLC52A3, MAL2, UHRF2, ZNF689, NOSTRIN, CMTM5, LRIG3, SOCS4, CMTM3, TSACC, CMPK2, TMEM207, CKS1BP7, GAB3, SIRPA, MIB2,
CACUL1, E2F7, LINC00355, DRAIC, ARHGAP27P1, KCTD11, ILF3-DT, LINC00662, RNF187, SIK1, ASPRV1, CMTM8, SHISA3, IRX2, AMOTL1, SBDSP1, SLFN5, PAQR7, SYNPO2, IMMP1L, TMT1B, MLKL, NLRP7, CRTC2, ARL13B,
RPL22L1, SFTA1P, CCNY, JAZF1, THSD7A, CTAG1A, RICTOR, EBF3, CERS6, PCSK9, BCL6B, STEAP2, ADGRF1, SLC39A5, LINC00641, EPHA6, PHACTR2-AS1, SACK1H, FFAR4, TMEM119, STING1, RSPO2, NANOS1, LINC00265, TUSC2P1,
USP17L2, PEDS1, PEDS1-UBE2V1, TIPE3, FEZF1, USP27X, USP17L9P, TUSC8, TOB1-AS1, SPINK6, MIR218-2, MIR24-2, MIR95, TNFSF12-TNFSF13, BLID, PIM3, LINC00857, MIR302D, MIR325, PALM2AKAP2, MIR376A1, CT45A1, HNP1, MIR511, MIR432,
MIR496, MIR520F, MIR526B, MIR519B, MIR525, MIR520C, MIR517A, MIR520G, MIR500A, MIR507, MIR510, SNORA21, MIR484, LEF1-AS1, SPAG11A, WASH6P, OCM, NME1-NME2, MIR545, MIR551A, MIR557, MIR570, MIR573, MIR585, MIR596,
MIR616, MIR634, MIR641, MIR645, MIR646, MAGED4, DEFA1B, POTEF, SPANXA2, TDRG1, MIR922, MIR760, SLCO4A1-AS1, SYCE1L, SACK1A-AS1, FOXO6, CALML3-AS1, MIR1224, LINC00899, MEF2B, WASHC1, MIR1284, MIR1228, MIR1253, MIR1181,
MIR1261, MIR1180, MIR1469, MIR1908, MIR449C, MIR1193, MIR4295, MIR2861, MIR3178, MIR4286, MIR4262, MIR4282, MIR4299, MTRNR2L12, MIR3619, ITGB2-AS1, GAS5-AS1, LINC00958, HOTAIRM1, PANTR1, DDX11-AS1, GIHCG, LINC00665, LINC00968, ARPC4-TTLL3,
RBM14-RBM4, KLRC4-KLRK1, BCL2L2-PABPN1, MIR4500, MIR4775, MIR5100, MIR5195, HEIH, HOXC13-AS, TRERNA1, SCHLAP1, ROR1-AS1, LINC01186, NCK1-DT, TRPM2-AS, LINC01419, CCEPR, H3P8, H3P42, NAT1, ABCA1, ABO, ACACB, ACAT2, ASIC1,
ACLY, ACOX1, ACTA1, ACTC1, ACTN1, ACVR2B, ACVRL1, ADCYAP1, ADCYAP1R1, ADD2, ADD3, PLIN2, ADH1A, ADH1B, ADK, ADRB1, AP2B1, AP1G1, CRISP1, AFM, ACAN, AGRP, AK2, ALDH2, ALDH3A1,
ALPL, ALS3, AMD1, AMELX, AMH, AMPD3, AMT, ANK1, ANK2, ANK3, SLC25A5, ANXA2P2, ANXA11, ANXA13, AOX1, APBB1, APLP2, APOBEC1, APOC1, AQP8, APOD, SHROOM2, AQP2, ABCC6, TRIM23,
ARF4, ARG1, ARHGAP4, ARHGAP6, ARL2, ASGR1, ASIP, ASNS, ASPA, RERE, ATP1B1, ATP1B2, ATP1B3, ATP2A3, NKX3-2, BBS2, BCL2A1, BGLAP, BHMT, BMP3, BMPR2, BNIP1, BNIP3L, BOK, DST,
BPI, BRDT, BTC, BTF3P11, BTK, BUB1B, C3, C3AR1, C4BPA, C5, CA3, CACNA1D, CALB2, CAMK4, CAPZA2, CASP4, CASP5, CASP7, CASR, RUNX1T1, CBL, CBR1, CBR3, CBS, CCKAR,
CCNA2, CCNG2, CCNH, CCT6A, CD1A, CD247, CD5L, CD8B, CD80, TNFRSF8, CD33, CD38, ENTPD1, CD40LG, CD48, CD79B, CDC27, CDH12, CDH18, CDK7, CDS1, CDSN, CEBPA, CEBPD, CETN1,
CETN2, CGA, CGB3, RCC1, CHEK1, FOXN3, CHRM1, CHRNA7, CKB, CIRBP, TBCB, CKMT2, CLC, CLCA1, CLCN2, CLK2, TPP1, CLTC, ACKR2, CNGB1, CNN2, CNR2, COL3A1, COL4A2, COL4A5,
COL4A6, COL6A1, COL6A3, COL8A2, COL10A1, COL15A1, COL17A1, COPA, CREM, HAPLN1, CRY2, CRYGD, CSF3R, CSH1, CSH2, CSNK1A1, CSNK1E, CSNK2A1, CSNK2A2, CSRP1, CSRP2, SLC25A10, CST4, CST5, CSTB,
CTRL, CTSE, CTSH, CYB5A, CYBA, CYC1, CYLD, CYP2C19, CYP2E1, CYP3A5, CYP4A11, CYP4B1, CYP26A1, DAB1, DAG1, DGKG, DBT, DCK, DCX, DDT, DDX6, DDX10, DEFB1, CFD, DFFA,
DHFR, DHPS, NQO1, DIAPH2, DLG3, DLX2, DLX6, SARDH, DNM1, DNASE1, DOCK3, DPAGT1, DPH1, DPYSL2, DSC3, DSG1, DSP, EPYC, DTX1, DVL3, DYRK1A, E2F6, EDN2, EEC2, EFNA2,
EFNA4, EGI, EGR2, EIF2B1, EIF4A2, EIF4G1, EIF4G2, CELA1, ELAVL1, ELF1, ELF4, EMD, EPB41L1, DMTN, NR2F6, ERCC2, ERH, ESAT, ESRRB, ETV6, MECOM, EVX1, EXT1, EYA1, F7,
F12, F13A1, FABP6, FANCD2, ACSL3, BPTF, FAT2, FCER2, FCGR3A, FCGR3B, FCN2, FDPS, FGA, FGD1, FGF4, FGF12, FGG, FGL1, FH, FHIT, FHL2, FOXS1, FLG, FLII, MLANA,
FLNB, FMOD, FMR1, CENPI, FTH1, NR5A1, FUT3, FUT7, FYB1, IFI6, GABBR1, GABRA3, GABRB2, GAD1, GAGE6, GAP43, LRRC32, GCG, GCHFR, GCNT1, GDF10, GDI2, GFER, GFI1, GFRA2,
GFRA3, GGT1, GHR, GHSR, CBLIF, GJB3, GLDC, GNAI2, GNAI3, GNAT1, GNRH1, GOLGA1, GOLGA3, GP1BA, GP2, GPLD1, CMKLR2, GPR19, LPAR4, MCHR1, GPR39, FFAR2, GRK5, GPS1, GPS2,
GPX4, GPX5, GRIA2, GRIA4, GRIK2, GRIN2A, GRINA, GSS, GSTA1, GSTA4, GSTM1, GSTP1, GSTT1, GTF2H2, GZMA, GZMM, HABP2, HADHB, HADH, HAL, HARS1, HAS1, HCK, HCRT, HCRTR1,
HTT, HDLBP, HELLS, CFH, CFHR1, HHEX, HIP1, HINT1, HIVEP1, HK3, MNX1, HLA-DRB1, HLA-E, HLCS, HLX, HMGN2, FOXA3, HNF4G, ONECUT1, SLC29A2, HNRNPC, HNRNPF, HOXA@, HPCA, HOXC@,
HOXC5, HOXC8, HOXD4, HOXD11, HP, HPD, AGFG1, HRG, HSD11B2, HSD17B1, HSD17B2, DNAJB1, FOXN2, HTR2A, HUS1, IARS1, ICAM2, ICAM4, MRPL58, ID4, IDUA, IFIT2, IFIT1, IFIT3, IFNAR2,
IGH, IL1R1, IL1RAP, IL11RA, IL12A, IL13RA1, IL16, IMPDH2, INHA, INPP1, INPP4A, INPP5A, INPP5D, IRF6, ITGAL, ITGAM, ITGB7, ITGB8, ITIH2, ITPKA, ITPR1, JUP, ANOS1, KCNA1, KCNB1,
KCNJ1, KCNJ4, KCNJ6, KCNK2, KCNMA1, KIF5A, KIFC3, KIR2DL4, KIR3DL1, KPNB1, KPNA3, TNPO1, KRT10, KRT81, LAIR2, LAMA3, LAMA5, LCK, LCT, LDHC, LDLR, LEPR, LHX1, LLGL1, LMNB1,
LMO2, LMX1A, VWA5A, LRP3, LRP4, LRPAP1, LTA4H, LTBR, LTF, NAA10, MAD2L1, SMAD6, MAF, MAG, MAGEA1, MAGEA2, MAGEA4, MAL, MAOB, MAP1B, MARK1, MATK, MAX, MCF2, MCM3,
ADAM11, MDH2, ME2, MEIS1, MEIS2, MEN1, MEOX1, MEST, MGAT1, MIA2, KITLG, MGP, MICB, MLLT3, AFDN, NR3C2, MMP17, MNT, MOG, MOS, CD200, MPL, MPO, MPP1, MRE11,
MYO1B, MSRA, MT1A, MT1L, MT2A, MT3, MTCP1, MTF1, MTHFD1, MTHFR, MT-ND6, MTNR1A, MTRR, MUC3A, MUC7, MMUT, MX2, MXI1, MYBL1, MYBPC3, MYCL, GADD45B, MYL4, MYO1C, MYO1E,
MYO5B, MYO6, MYO7A, MYOD1, NAGA, NAIP, NAP1L1, NASP, NBL1, NBN, NCF2, NDUFB6, NDUFB9, NDUFS4, DRG1, NEDD8, NEFH, NEK3, NF1, NFE2L1, NFIB, NFIL3, NFIX, NFKBIA, TONSL,
NFYA, NINJ2, NME3, NMT1, PNP, NPAS2, NPR3, NPTX1, NRTN, NTF3, OAS2, OAZ1, OPRK1, OPRL1, OPRM1, ORC2, SLC67A1, ORM2, OSBP, CLDN11, OXTR, P2RX4, P2RY4, P2RY11, P4HA1,
FURIN, PAFAH1B2, PAK3, PARN, PAX4, PAX9, PBX1, PC, PCDHGC3, PCMT1, PCP4, PCSK1, PCSK2, PDCD2, PDE1C, PDE3B, PDE7A, PDE8A, PDHA1, PDHB, ENPP3, PEG3, PFDN5, PFKFB2, PFKP,
PGGT1B, PGM5, PHKB, SERPINB6, PIK3C2A, PIK3C3, PKD3, PKHD1, PLA2G5, PLAGL2, PLCD1, PLCL1, FXYD3, PLS3, PLTP, PLXNA2, PMAIP1, PMM2, PMP2, POLE, PON2, POU3F3, POU4F2, PPA1, MED1,
PPBP, PPM1B, PPP1R7, PPP1R8, PPP1R10, PPP2CA, PPP2R2A, PPP2R2C, PPP2R3A, PPP3CA, PPP3CC, PPT1, PRELP, PRF1, PRG2, PRH1, PRH2, PRKACA, PRKAR2B, PRKCD, PRKCG, PRKCH, PKN2, PRKDC, PRKG1,
MAPK10, MAPK13, MAP2K2, MAP2K6, PRLR, PRM1, PRSS2, MASP1, RELN, PRTN3, PSEN2, PSG1, PSMA5, PSMB2, PSMB4, PSMB8, PSMC2, PSMC5, PSMD7, PSMD12, TAS2R38, PTGDS, PTGER1, PTGER3, PTPN3,
PTPN7, PTPRB, PTPRC, PTPRG, PTPRM, PTPRO, PTPRZ1, NECTIN2, PYCR1, RAB2A, RGL2, RAB3A, RAB5B, RAD23B, RAD52, RALB, RALGDS, RAN, RANBP2, RASGRF2, ARID4A, KDM5A, RBBP7, RBM4, RBP2,
RCN1, PRPH2, REV3L, RFC3, RGS1, RHCE, RHEB, RING1, RNASE2, RNASEL, RNF5, RNF6, RNPEP, SNORD15A, ROM1, RP9, RPA2, RPA3, RPE, RPL3, RPL15, RPL22, RPL29, RPS4X, RPS4Y1,
RPS7, RPS21, RPS27, RRAD, RRBP1, RXRG, RYK, S100A3, S100A12, S100A13, SAFB, SAG, ACSM3, SAI1, SC5D, ATXN7, ATXN8OS, SCN1B, SCN8A, SCN9A, SCNN1A, SCO1, CCL13, CCL14, CCL16,
XCL1, SEA, SEC14L1, SEL1L, SELL, SRSF1, SRSF2, SRSF4, SRSF5, SRSF6, SFTPB, SGCG, SHMT1, SHOX2, ST3GAL2, ST3GAL4, ST8SIA1, STIL, SKIL, SLAMF1, SLC2A4, SLC6A1, SLC6A12, SLC7A1, SLC8A2,
SLC11A1, SLC18A1, SLCO2A1, SLN, SMARCA1, HLTF, SMS, SUMO2, SIGLEC1, SNCA, SNRPE, SNX1, SOD3, SP3, SPAG4, SPTAN1, SPTB, SRD5A2, SREBF2, SRPK2, RO60, SSBP1, SSTR2, SSX1, SSX4,
SS18, ST13, SULT1E1, NEK4, STK4, STX4, STXBP1, STXBP3, SUOX, SULT2A1, SVIL, VAMP7, TAF4, TALDO1, TBCA, TBP, ELOC, TCF19, VPS72, TCOF1, DYNLT3, TDG, CRIPTO3, TEAD4, TMBIM6,
TERF2, TFAP2B, NR2F1, TFDP1, TFPI, TGM4, TGFBR3, TGIF1, TIAL1, ICAM5, TLE4, SEC62, TLR5, NR2E1, TM4SF4, TMPO, TNFAIP6, TNNC1, TNNT1, TNR, TNXA, TNXB, TOP1, TPBG, TPD52L2,
TPM2, TPM4, TRE-TTC3-1, CCT3, TRP-AGG2-5, TRPC4, TSC1, TSHR, EIPR1, GFUS, TTN, TUFT1, TULP3, U2AF1, UBC, UBE2D2, UBE2V2, UBE3A, UPK1B, UCP1, UGT2B7, UGT8, UMOD, UMPS, UQCRH,
USF1, VDAC3, VGF, VIL1, VLDLR, VRK2, WARS1, EIF4H, CLIP2, WRN, WT1, XDH, XPC, XRCC3, YES1, ZNF121, ZNF143, PCGF2, ZNF154, RNF113A, ZNF185, MAP3K12, PRDM2, LRP8, LAPTM5,
EVI5, IL1R2, FZD5, SCG2, SCLC1, REEP5, ALDH5A1, NELFE, SHOC2, RASSF7, USP5, KMT2D, AAAS, FXR1, YEATS4, DPF3, GPR68, PWAR5, ANP32A, AKAP1, SLC14A2, MADCAM1, CHAF1B, BAS, DVL1P1,
PUDP, RBM10, UBL4A, KDM5D, H4C9, PICALM, BRAP, CDC7, CDC45, FZD1, FZD6, FZD8, FZD9, H2BC21, H4C1, H4C4, H4C6, H4C12, H4C11, H4C3, H4C8, H4C2, H4C5, H4C13, H4C14,
ANXA9, CMAHP, UTF1, NSMAF, NCK2, DOC2B, FOXN1, KLF11, TEAD2, RGS5, PKP4, PARG, CNTNAP1, ENC1, MMP23B, MMP23A, DGKZ, CYP4F2, CST7, YBX3, CBX4, API5, AGPS, STK16, TMEFF1,
RGS20, PLA2G4C, KLF7, PLPP1, PLPP3, CADPS, PSMG1, UNC5C, AOC3, PTCH2, AKR1C3, CHRD, PDE5A, EIF3A, EIF3B, EIF3F, EIF3I, EIF4G3, SRSF9, MARCO, TRADD, CTSF, SNX3, URI1, RNMT,
GPAA1, HRK, ADAM23, ADAM21, RIPK2, RGS11, TNFRSF10A, IL18R1, BANF1, FGF17, FGF16, GGH, KSR1, ASAP2, PER3, SYNJ2, VNN2, FUBP1, TAX1BP1, EIF2B4, EIF2B2, EIF2S2, BUD31, MTMR2, ENDOU,
SKAP2, KYNU, BTRC, P4HA2, PLOD3, RPS6KA4, SELENBP1, LIMD1, CDKL2, HAP1, BAZ1B, PKD2L1, TAAR5, SLC7A7, SYT7, SART1, USP6, USP2, RGN, CNOT9, P2RX6, PRPF4, CCNB2, CCNE2, PDCD5,
HGS, SLC6A5, EXO1, EBAG9, COX7A2L, HTR3B, OSMR, DDX21, RAB11B, CCPG1, PNMA1, CRLF1, RPS6KA5, AIMP1, TSPOAP1, CYTH3, BCL7B, COPB2, S1PR2, MMP20, NREP, TRIP11, TGM5, CNOT8, VAMP3,
TAOK2, UBE4A, ZFYVE9, TGFBRAP1, DDX23, ZNF264, MED23, GSTO1, EIF2AK3, GGPS1, HOMER2, HOMER1, FHL5, PCYT1B, EIF4E2, ADAMTS4, ADAMTS2, LITAF, GOSR1, TMEM59, BAG4, BAG2, PTGES, EI24, MACROH2A1,
CCL4L2, GTPBP1, CLOCK, RBM39, KIF20B, CREB5, IER2, PITPNM1, NFE2L3, CARTPT, RAB36, NCOR1, ABCG1, CLCA2, ISG15, ARHGEF10, MICAL2, PPM1F, EIF5B, SDC3, PHF14, FAM53B, NUP93, BZW1, CROCC,
PUM1, DCAF1, DOCK4, STARD8, EIF4A3, TOMM20, SPOCK2, IP6K1, NUP58, DNAJC6, C2CD5, MFAP3L, FARP2, PPP1R26, LRIG2, DDX46, SNAP91, UBAP2L, SRGAP3, AP5Z1, G3BP2, ARHGAP44, ARNT2, MAFB, HS3ST2,
USP15, TNFSF15, NR1H4, THOC1, HNRNPDL, DGCR2, ACOT8, PDCD6IP, PDCD6, BCL2L10, SH2B3, PIGK, TOM1, ABCC5, SCAMP3, ARPC5, TSPAN2, SGK2, RAD50, ACTR1B, CELA3A, ARFRP1, AKAP9, CLEC3A, EBI3,
LPAR6, RBM6, TXNDC9, RNF41, TSHZ1, DHRS2, TRIM13, EIF1, DDX39A, OLIG2, TRIB1, NBR2, RASGRP2, HNRNPR, RABEPK, SRRM1, IRX5, FSTL3, DSCR4, LANCL1, CRISP3, SMYD5, KLHL41, CNPY2, B3GNT3,
IRAG1, WARS2, HMGB1P5, HMG20A, CITED2, IRF9, TUBB3, SCML2, ATP8A1, PIAS3, ST3GAL6, SPON1, C1D, OLFM1, TAB1, MAD2L2, PIBF1, ZNHIT1, SEC23A, MIR9-1HG, CAP2, VAT1, APPBP2, MYBBP1A, FBXW10,
ANP32B, ARPC1A, IFI44, ARFGEF1, MRPL28, CCT4, CCT2, TACC2, TXNRD2, SCGN, SMC2, P3H4, RBCK1, STAMBP, MYL12A, NPRL2, YKT6, CELF2, KLF1, CD226, CGREF1, TNFSF13B, CORIN, ENTREP3, USP39,
SLC12A7, SIX2, RAI2, MAP3K2, TRAF3IP2, PLK2, ZMYND11, NEK6, CYSLTR1, STARD10, UTP14A, ALDH1L1, FTCD, CCL27, HCP5, USP20, ME3, MRPS30, RAB10, CPSF4, DHRS4, PNPLA6, PAPOLA, MORF4L1, PRDX3,
GPR75, EHD1, CBX1, TMED2, MLLT11, EBNA1BP2, MAPRE2, METAP2, SDS, SLC27A4, LILRB4, CCDC85B, RBPMS, ADRM1, CPSF6, WWP2, CNTRL, RAPGEF4, TRIOBP, RER1, KRR1, PRDM4, CIT, EMILIN1, BTN3A2,
ZWINT, PLAAT3, POPDC1, ERLIN2, FAM107A, ADAMTS6, ZNF277, TREH, SEC23IP, POLG2, HPS5, RNF139, MAN1B1, XPOT, CHP1, ATXN2L, ACKR5, ECD, MGAT4A, VSIG4, STK38, ACOT7, GABARAPL2, PHLDA1, PUF60,
ZNF652, RAB11FIP2, FRMPD1, CPEB3, LMTK2, FASTKD2, MON1B, FOXJ3, DIS3, BTBD3, TRAK1, RALY, KIFAP3, RAB18, RPIA, ELL2, SCAP, PAXIP1, NINL, ACIN1, HMGXB3, STK38L, PDZD2, WDTC1, PDS5B,
FNBP1, ENDOD1, NCOA6, NMNAT2, CMTR1, ERC1, ZNF423, ZC3H13, CDK19, NFASC, TAB2, CLASP2, CIC, MAPK8IP3, GGA3, MPRIP, METAP1, LPIN1, MESD, GANAB, ARL6IP1, RRS1, SYNE2, SIK2, PLCB1,
ATP11A, ICOSLG, SIN3B, NEDD4L, VPS39, ESYT1, SYNE1, DOCK9, UBR4, SUN1, CRTC1, PIP5K1C, NCAPH, NCS1, KCNH4, GPR161, TARDBP, CBX6, CAPN7, PES1, MACF1, ARHGAP45, MMD, DNPEP, FAM215A,
OPN3, PATZ1, AMACR, CD2AP, PHLDA3, SSBP2, LDOC1, PLA2G15, RAB38, PPIL2, MAFF, BRD1, FTSJ1, TFIP11, FJX1, SUN2, ARIH1, FBXL2, TMEM184B, TRIM58, MTHFD1L, OLFML2B, POT1, ZDHHC5, ZNF521,
PNKD, VIRMA, EGFL6, TMEM98, GLCE, SENP6, APPL1, RAI14, TOR1AIP1, WSB1, PHF19, NOC2L, FBXW2, FBXL3, B3GAT3, FBXL5, FBXL4, FBXO6, VPS33B, FGF20, GAPDHS, HSPB8, SEZ6L2, SLC17A5, INTS6,
TIMM9, AGO1, CKAP2, SNORD47, LAMP3, ST6GALNAC4, CACNG5, INPP5J, AFF4, SNX5, SLC39A1, IL36A, IL17B, RNF115, CNTN6, RND1, DIMT1, APEX2, HPGDS, TOX3, PRPF19, DESI1, EML4, SLCO1B3, IGHV3OR16-7,
IGHV3-69-1, BZW2, TMEM14A, FLVCR1, MAGEH1, MACROD1, KLF15, ASAP1-IT1, LGALSL, NXT1, BRD7, ANKRD11, LGALS13, TMOD4, PARVB, OLA1, YPEL1, TFCP2L1, TRPM5, CNOT7, STRN4, PSMC3IP, MYL11, TRA2A, GPSM2,
CCDC106, HILPDA, GPR132, PKN3, SERTAD1, MRM2, NOP53, BICRA, ERO1A, VSX1, POLR1H, TAX1BP3, KLK14, CRNN, MINK1, DUOX2, MBL3P, ARHGEF4, TAS2R13, DHH, CDON, ISOC1, FIS1, DESI2, PRLH,
GMNN, ATL1, POLR1D, MLXIPL, APH1A, METTL9, KMT5B, CHCHD2, SDF4, LINC00328, TUBE1, PLEKHO1, HAO2, CRBN, CKLF, ACP6, PHF20, MZB1, NT5C3A, RNF181, BFAR, ARMCX1, SLC22A17, SLC25A37, GASK1B,
MEX3C, UBR5, ANGPT4, CRLF3, AMOTL2, SNX9, YTHDF2, IP6K2, GULP1, SFMBT1, NELFCD, HIKESHI, ANAPC11, TRMO, ARMCX3, UFM1, PIAS4, TRIM33, METTL13, PIGT, KLF13, CIAO2B, PTRH2, CHMP3, MPC1,
SUFU, HECA, ACSL5, ERAP1, ATP8A2, MAP3K20, SIX4, ADA2, SPA17, LRP1B, SHC3, MBD3, BCO1, PTOV1, PELO, CNTN5, SLC37A1, FAM3B, GSAP, MRPL39, CYCS, DPM3, CYTL1, WNT4, ANLN,
ANKIB1, UGT2B28, EXOSC4, DDX4, APBB1IP, EPB41L4B, LZTFL1, DDX56, INO80, ARL15, PAF1, PARP14, UGT1A1, TMEM106B, PDP1, OTUD4, RAB39A, EPDR1, IL17RD, KLHDC4, RNF111, MBTD1, TRIT1, SAMD9, ERCC6L,
VPS13C, LRRC49, TENT5C, DPP8, NSUN2, RNF43, CASZ1, FOCAD, SOHLH2, RNF125, COMMD8, ODAM, SSH3, UCKL1, GID8, TTC22, LAMTOR1, MCUB, ANKRD40CL, EPN3, SUSD4, FEZF2, ATG2B, SLFN12, AGGF1,
ARHGAP17, PRPF38B, PIWIL2, TRIM68, ELP3, CDCA8, MTPAP, SDAD1, TMEM33, PNPO, DNAAF2, GOLPH3L, SETD5, ATAD3A, DPPA4, TRIM62, MOB1A, STEAP3, YY1AP1, ADI1, MRGBP, TMEM100, PGM2, QRSL1, RNF121,
PI4K2B, SYNJ2BP, HJURP, HEMGN, CAMK2N1, ETNK1, HES6, SMPD3, CDCA7L, STAB2, SUPT20H, UBE2Q1, MED29, BMP2K, VEZT, ITLN1, THUMPD1, AMBRA1, CHD7, INTS8, URGCP, NBPF1, LIMS2, MREG, FRMD4A,
KDM4D, VAC14, TENM3, HHAT, PARVA, CHFR, CNDP2, CCAR1, AGK, OGDHL, CDC50A, NGLY1, EXOC2, RIOK2, DEPDC1B, IL26, ST6GALNAC1, PLGRKT, USE1, ZC3H15, TMEM165, HDAC8, GSDMB, UNC45A, APOM,
NXF3, PCDHB9, RNF20, CTNNBL1, LRRC8A, TRPV5, PPAN, CCL28, DIABLO, POLE4, AKIP1, GPR137, TCEAL7, LGALS14, SEMA3G, LXN, DUS3L, BMAL2, ENY2, LHX9, PARP6, PSMG2, CIAPIN1, SLC17A7, KNL1,
CASS4, TIGAR, PNPLA2, KMT5AP1, CAMK1D, LPAR5, CD248, PLXDC1, SLC39A10, RALGAPA2, THOC2, THAP11, VANGL2, SENP7, SCYL1, WDR18, PLEKHG5, PPM1H, TBC1D24, AHRR, HEG1, MRTFB, INTS2, MTUS1, XPO5,
ARHGAP31, NUFIP2, IGSF9, LRRC7, IFT80, ARRDC3, CEP126, DOCK6, SYT13, TRMT9B, SLAIN2, STIM2, COL20A1, ZSWIM5, USP28, TNRC6C, USP37, DENND1A, SFMBT2, RBAK, POLD4, MUC3B, PTBP2, CTDSP1, ENOPH1,
RPRD1B, JAM2, SCAF1, SINHCAF, PRM3, IL21, HIVEP3, PRDM13, HRH4, GNB4, ZNF350, RXFP1, TGIF2, SLC5A7, APOBEC3G, PROK2, BCORL1, SRR, PKNOX2, PIEZO2, HEATR6, ELMO2, CHP2, MCUR1, NECAB3,
CLSPN, PRDM14, FIGNL1, ERVK-6, PRSS22, PERP, MMP27, LHPP, GFRA4, CRLF2, ADGRL4, XYLT2, DIO3OS, ERAP2, DPEP2, PDLIM2, ABCG5, TENT4B, RAB17, NSD1, COP1, AZI2, HIF3A, GREM2, CDH22,
ARAP3, DCLRE1C, CLEC7A, TTTY15, EBF2, SLC71A1, COPS7B, NUCKS1, SMURF2, PARP12, GINS3, IL25, TUT1, PCDH20, PINK1, RAPH1, RSRC2, CPLANE1, DLK2, OTUB2, PRR14, CUEDC2, LINC01260, CENPM, NUP37,
ELOVL6, DSCC1, DCTPP1, CARD14, MEG8, RETREG2, EFHD2, BRCC3, TMEM43, NOX5, RNF128, SNRNP25, NDNF, RHBDF2, VEPH1, ZDHHC14, ZNF322, PALB2, SLC25A22, ZNF668, ELMO3, ZFHX4, MICALL2, CARF, VASH2,
SLTM, EHMT1, METTL8, CSPP1, CBLL1, CCDC134, LINC00472, DHDDS, DENND2D, WDR76, WLS, NRSN2, TUBA4B, MAP3K19, PTGES2, MYCT1, RUBCNL, FHOD3, SPG11, RUNX1-IT1, NUBPL, SCUBE1, CEP70, WNT10A, ULBP2,
ULBP1, NDFIP1, ZFP91, OR51E2, DCSTAMP, SGPP1, SLC38A1, GDPD5, TDRD3, NDEL1, CLPB, ANP32E, KAZALD1, RNF146, ST6GALNAC5, KRTAP1-1, ELOVL3, CDCA3, CHST9, AIF1L, RASSF5, C11orf68, TLN2, PARP9, SLC4A9,
CALN1, MARVELD1, USP26, ROPN1L, ANGPTL6, KLF16, RAB34, HMCN1, CDCA7, KCTD10, HDAC10, TATDN1, IMMP2L, SLC4A11, CCDC8, OBSCN, KATNAL1, ZRANB3, ZIC4, KAT8, PPP1R1B, ANTXR1, CIAO2A, MEX3B, TRAF7,
ZCCHC9, RNF135, GINS4, SARNP, AKT1S1, ELOF1, MAP3K21, ZMAT1, ACSS1, SNORD35B, MAP1LC3A, FNDC1, ZNF469, IL38, ADGRE3, USP32, CARD6, TRIM55, ACCS, PPP1R9B, LOXL3, GPAT3, RTN4IP1, LMNB2, RIOX2,
ARHGEF39, SLC35B4, MASTL, AJUBA, FRMD5, SYDE1, SNORD14B, SNORD14C, SNORD14D, SNORD14E, SLC45A3, RHPN2, ZIC5, DOCK7, DCLK3, CNOT12, TSLP, RPPH1, PNPT1, TRIM15, SAPCD2, SYT8, KCNH7, HS6ST2, UNC5A,
MACIR, GADD45GIP1, MCU, N4BP2L1, CARMIL3, LRSAM1, PRMT9, SPOCD1, CREB3L1, DPP9, CCDC34, DERL3, RSAD2, DEPDC7, NEXN, SYT12, MYLK3, WDR20, GGTLC1, TMEM88, NAF1, SPECC1, TIMM50, TIFA, MILIP,
BPIFB1, HNRNPLL, MARCHF9, PKHD1L1, OLFM2, LEMD1, CGB5, CLEC6A, TTYH2, HTRA3, SFXN1, CGB8, SNORD46, MYL12B, EGLN2, PLCD3, MTFR2, RPLP0P2, KLHDC7B, LINC00313, B3GALT5-AS1, BUD23, LACTB, CYGB, CSMD2,
CSMD3, ESCO1, MYSM1, SCAND3, CGAS, ATG4A, KCTD12, WDFY2, BATF2, LRRC3B, DNAAF10, NUS1, MIMS2, ZMYND19, RBP7, NIBAN1, AGAP1, TADA1, DCD, FTSJ3, UBE2J2, EXOSC6, C10orf90, ZNF488, MMP21,
FAT3, LRRK2, RHEBL1, H4C16, FOXN4, SPPL3, JDP2, ZG16B, PAQR4, TMEM219, CANT1, CCDC43, CYB5D2, ZNF813, OSCP1, CIMIP1, PROKR2, PIGU, SGSM1, NMS, TMEM182, KCNH8, TRIM71, ZFP42, IL31RA,
AFAP1L1, MUCL3, ASZ1, UBXN2B, UNC5D, DBH-AS1, AMER1, FUNDC1, MUC17, CHODL, DEFB104A, GATA5, DYNLL2, ROMO1, LDLRAD3, MUC15, ARHGAP42, LAYN, OR2AG1, KRT80, PRIMA1, IL34, RBFOX3, LINC00974, CCBE1,
LINC00526, DIRAS1, ZNF569, ICMT-DT, HJV, IL23R, CHIAP2, GNAS-AS1, CKAP2L, TEKT4, COMMD1, LINC00342, GPBAR1, LBX2-AS1, DPPA2, BTLA, RNF38, GLIPR2, TMEM161B, MARVELD2, BTNL9, CCDC112, NKAIN2, RUNDC3B, KCTD7,
AGR3, PRAG1, RDH10, PRUNE2, USP51, TAMALIN, OTUD7A, LGI4, CITED4, TMPRSS6, RNF168, CHST13, MIER3, BHLHA15, ZCCHC12, ADAMTS15, ADAMTS16, ADAMTS18, RHOV, DNAJB1P1, NLRP6, PDIA3P1, MGR1, B3GNT6, RMST,
ANO6, ARID2, APOBEC3A, PIKFYVE, TMEM17, ARHGAP27, TRIM65, RWDD4, LINC01554, PAXIP1-DT, TUBB, HTRA4, NAIF1, ANO5, LVRN, FOLH1B, ENKUR, UNC5B, STOX1, RTKN2, MPEG1, LTO1, FABP5P3, JMJD1C, OPN5,
ADGRF5, KDM1B, RBM24, LINC00518, RFX6, SACK1B, KCTD20, SEMA3D, ATP6V0D2, PELI3, LINC00612, ZBTB38, MMS22L, CACNA1G-AS1, NIFK-AS1, IGFBP7-AS1, NPNT, PTF1A, KANK3, SGMS1, ASPM, IS1, PYDC1, FDCSP, TIPRL,
BMP6P1, MAGEA2B, PGBD3, STK32C, BCL9L, OR10A4, RASSF3, B4GALNT3, TRHDE-AS1, SLC46A3, EWSAT1, GREP1, LINC00324, PICART1, ZFP82, MIR23AHG, EPHA10, ZNF326, C20orf204, LINC01305, RABL3, CCDC66, DPH3, RPL34-DT, CTBP1-AS,
DOK7, LINC01096, SH3PXD2B, RNF180, RGMB, LINC00491, WEE2-AS1, TUSC1, YIPF6, FAM133A, MT1DP, S100A7A, ANO9, LINC01089, ASB16-AS1, NANOS2, TFAP2E, ARMH1, LINC00880, NEK5, NANOS3, FCRL6, ACTBL2, H3P44, SERINC2,
NME9, PRAC2, FAM111B, TMEM205, SBSN, MIA3, FAM228B, SLC27A1, PICSAR, SAP30L-AS1, TBPL2, TPTEP1, C10orf143, FAM99A, CCL4L1, HES5, HRNR, SNHG17, LINC01118, TMPRSS11F, TNFRSF10A-DT, LRRC26, LRRC10B, HES3, SMIM10L2A,
TEX19, ZNF407-AS1, PRSS57, C3orf85, MBNL1-AS1, LINC01061, LINC01060, GASAL1, LDLRAD2, HOXB-AS3, CLMB, SCGB1D4, MIR125B1, MIR128-1, MIR129-1, MIR138-1, MIR138-2, MIR147A, MIR190A, MIR196A2, MIR219A2, MIR26A1, LINC01555, LOC440040, DBX2,
CCDC144NL-AS1, PRDM16-DT, ZYG11A, MAP1LC3C, PIWIL3, POTEKP, NRARP, MIR323A, CLEC18B, A1BG-AS1, DEFB104B, CKMT1A, NBDY, SAMD12-AS1, KIR2DL5B, JPX, H4C15, MIR412, MIR376B, MIR520E, MIR519C, MIR520B, MIR518B, MIR518C, MIR520D,
MIR517C, MIR520H, MIR527, MIR499A, MIR502, LINC00589, MIR487A, LINC02912, POTEM, HEPN1, LINC00205, LINC01128, NR2F2-AS1, MT1IP, SMIM10L2B, LINC02604, EIF3J-DT, RPSAP11, NAP1L6P, HHIP-AS1, LINC00273, CASTOR1, XAGE1B, XAGE1A, PRB2,
GGTLC5P, H3P38, HNRNPA1P10, SCARNA22, SNORA7B, SNORA23, SNORA2C, SNORA80E, SNORA47, SNORD76, PPAN-P2RY11, MIR551B, MIR556, MIR558, MIR559, MIR567, MIR575, MIR586, MIR591, MIR600, MIR603, MIR607, MIR611, MIR624, MIR632,
MIR635, MIR639, MIR643, MIR653, MIR654, SNORD118, LINC00165, ROCK1P1, GXYLT2, NUTM2A, LOC728196, GGTLC3, LINC01433, LINC02027, USP17L24, USP17L25, USP17L26, USP17L27, USP17L28, USP17L29, USP17L30, GGT2P, MEMO1P1, PCAT18, KRT8P3,
LOC728825, UNC5B-AS1, OC90, GGTLC4P, LOC730100, ACOD1, KTWS, SNORD105B, FMR1-AS1, MIR298, MIR450B, MIR890, MIR892B, MIR541, MIR875, MIR924, MIR936, MIR942, MIR509-3, MIR937, MIR889, MIR190B, MIR933, MIR297, MIR365B,
FUNDC2P4, ST8SIA6-AS1, MSTO2P, LINC00462, INHCAP, UBE2CP3, TFAP2A-AS1, TMC6, WDR86-AS1, LINC00887, KIR2DS2, FAM99B, KDM7A-DT, HEY, AFA1, LINC02418, MANCR, GACAT2, LINC00941, ADPGK-AS1, LINC00994, DNAJC3-DT, H3C9P, BOP, MIR1265,
MIR1288, MIR1287, MIR1914, MIR1292, MIR1299, MIR1307, MIR1269A, MIR1825, MIR1277, MIR1250, MIR1226, MIR1281, MIR1304, MIR1202, MIR1178, MIR548L, MIR1237, MIR1303, MIR1244-1, MIR1267, NCRUPAR, MIR762, MIR764, MIR2276, MIR711,
AAA1, BACE1-AS, LINC02532, MIR4319, MIR3191, MIR3188, MIR4317, MIR514B, MIR4306, MIR3120, MIR4288, MIR3127, MIR3147, MIR4284, MIR4324, MIR3173, MIR3175, MTRNR2L13, MIR374C, MIR3614, MIR3658, MIR3686, MIR3713, MIR3622A, MIR3648-1,
MIR3666, MIR3691, MIR3928, MIR3651, LINC01541, PROX1-AS1, SH3PXD2A-AS1, LINC00645, OTUD6B-AS1, GAS6-DT, LINC01234, LIFR-AS1, LINC01082, PXN-AS1, CASP12, LINC00629, PRKG1-AS1, TUNAR, MELTF-AS1, LINC01013, VIM-AS1, C1QTNF1-AS1, LINC01605, SOX21-AS1, LINC01606,
MICOS10-NBL1, TMPOP2, MIR4455, MIR4465, MIR4709, MIR4496, MIR4766, MIR4665, MIR4493, MIR378G, MIR4636, MIR219B, MIR4735, MIR4732, MIR3064, MIR4712, MIR5047, MIR1343, MIR4725, MIR4656, MIR3978, DNM3OS, LINC00702, PSC, MIR664B,
MIR5702, LINC00536, ELMO1-AS1, OXCT1-AS1, XIRP2-AS1, DLEU7-AS1, EGFLAM-AS1, LINC00365, LINC00459, STARD13-AS, HOXB-AS1, HOXC-AS2, HOXC-AS3, IQCJ-SCHIP1-AS1, LINC00210, APOBEC3A_B, CTXND1, LINC01436, FOXP4-AS1, LINC01939, HELLPAR, EZR-AS1, LINC01111, SAMMSON, LINC01535,
EPIST, DARS1-AS1, NALT1, LINC01494, WWC2-AS1, SEMA3B-AS1, MEF2C-AS1, AK6, MIR6126, MIR6775, MIR7702, MIR8075, MIR7515, MIR1199, MIR6716, MIR6803, MIR6840, MIR6875, MIR6516, MIR6508, MIR8084, THRIL, ZFPM2-AS1, LOC102723407, WWOX-AS1,
LOC102724197, LOC102724971, TPTEP2-CSNK1E, CASC21, CASC19, LINC01410, MIR8485, CCND2-AS1, PACERR, DDN-AS1, PERCC1, SOCAR, UPK3B, VCAN-AS1, KCNK15-AS1, LINC00976, NUTF2P3, LINC01852, NIHCOLE, LOC108281177, CNE-2, SNORD138, ERVK-32, BTG3-AS1, LNCARSR,
MUC5B-AS1, LINC02605, ZEBTR, H3P9, H3P13, H3P28, H3P5, H3P33

Disease: Tumor Cell Invasion
UMLS: C1269955
